Organism: Homo sapiens
Source: Rat Genome Database disease ontology annotations
Evidence codes: EXP inferred from experiment; IAGP association of genotype and phenotype; IEP expression pattern

Genes annotated directly (7):
- IL6 (interleukin 6): IAGP PMID:15718915
- SLC4A1 (solute carrier family 4 member 1 (Diego blood group)): IEP PMID:21246053
- MPDU1 (mannose-P-dolichol utilization defect 1): IAGP from ClinVar PMID:28940310
- IL10 (interleukin 10): IAGP PMID:15718915
- CASK (calcium/calmodulin dependent serine protein kinase): IAGP from ClinVar PMID:25741868
- G6PD (glucose-6-phosphate dehydrogenase): EXP from CTD PMID:10666231; IAGP from ClinVar; IAGP from ClinVar PMID:10221015; 23 more
- IFNG (interferon gamma): IAGP PMID:15718915

Shown not to apply (1):
- IL10 : no association, IAGP PMID:15718915

Disease: glucosephosphate dehydrogenase deficiency
A carbohydrate metabolic disorder that is characterized by abnormally low levels of glucose-6-phosphate dehydrogenase (abbreviated G6PD or G6PDH).
Identifier: DOID:2862
Synonyms: deficiency of G-6PD; deficiency of glucose 6 phosphate dehydrogenase; G6PD deficiencies; G6PD Deficiency; Glucose-6-Phosphate Dehydrogenase Deficiencies; Glucose 6 Phosphate Dehydrogenase Deficiency
Parent terms: is a carbohydrate metabolic disorder; is a congenital hemolytic anemia
Child terms with annotated genes: favism (2)
